Organism: Mus musculus
Source: miEAA, GO Annotations indirect mature

microRNAs (1):
- mmu-miR-223-3p

microRNA set: phosphatidylinositol phosphate 4-phosphatase activity (GO:0034596)
